# BROXYQUINOLINE

Organism: Homo sapiens
Source: Probes & Drugs

Targets (10):
- HTT (huntingtin): biochemical pActivity 5.1
- BLANDM-1: biochemical pActivity 5.74
- COMT (catechol-O-methyltransferase): biochemical pActivity 5.39
- RORC (RAR related orphan receptor C): biochemical pActivity 6.55
- KDM4E (lysine demethylase 4E): biochemical pActivity 4.7
- KMT2A (lysine methyltransferase 2A): biochemical pActivity 4.5
- MEN1 (menin 1): biochemical pActivity 4.5
- HSP90AA1 (heat shock protein 90 alpha family class A member 1): biochemical pActivity 6.16
- TP53 (tumor protein p53): biochemical pActivity 5.0
- PF3D7_1443900: biochemical pActivity 6.43
